Organism: Homo sapiens
Source: MSigDB 2026.2.Hs, Human Phenotype Ontology

Members (17):
CDIN1, DDX41, ERBB3, HSCB, HSPA9, KIF23, KLF1, MYSM1, PTCRA, RACGAP1, RPL17, SF3B1, SLC19A1, SLC30A7, TBXAS1, TET2, UBA1

Set: HP_ABNORMAL_ERYTHROID_LINEAGE_CELL_MORPHOLOGY
Abnormal erythroid lineage cell morphology. An anomaly of erythroid lineage cells, that is, of the erythropoietic cells in the lineage leading to and including erythrocytes. [https://orcid.org/0000-0003-2945-4463]
Exact source: HP:0012130
